PDZ domain binding
Caenorhabditis elegans, Gene Ontology annotations

Binding to a PDZ domain of a protein, a domain found in diverse signaling proteins.

Identifier: GO:0030165
Synonyms: DHR-domain binding; GLGF-domain binding
Parent terms: is a protein domain specific binding
Aspect: molecular function
Evidence codes: IPI physical interaction

Genes annotated directly (4):
- elks-1 (ELKS/RAB6-interacting/CAST family member 2): enables, IPI with unc-10 PMID:15976086
- aat-6 (Amino acid transporter protein 6): enables, IPI with nrfl-1 PMID:22916205
- vang-1 (Vang-like protein): enables, IPI with dlg-1 PMID:20004187
- snf-6 (Sodium-dependent acetylcholine transporter): enables, IPI with stn-1 PMID:15318222
